# increased cochlear outer hair cell number

Organism: Mus musculus (genes given as human orthologs)
Source: Harmonizome dataset MPO Gene-Phenotype Associations
Set type: phenotype
Association: gene-phenotype associations from phenotyping studies of knockout mice
Measurement: association by various assays depending on phenotype

increased number (or more than the expected 3 rows) of the columnar outer hair sensory cells of the organ of Corti (Mammalian Phenotype Ontology, MP_0004401)

Genes (15):
PTK7, NOG, CDKN1B, FGFR3, GSDME, SPRY2, HES1, EYA1, EMX2, HES5, NR2F1, VANGL2, NOTCH1, CHD7, JAG2

Link: http://www.informatics.jax.org/searches/Phat.cgi?id=MP:0004401
